GO term: protein insertion into mitochondrial outer membrane
Species: Candida parapsilosis CDC317
Database: Gene Ontology annotations
Description: The process comprising the insertion of proteins from outside the organelle into the mitochondrial outer membrane, mediated by large outer membrane translocase complexes.
Identifier: GO:0045040
Synonyms: mitochondrial outer membrane protein import; protein import into mitochondrial outer membrane; protein transport into mitochondrial outer membrane
Parent terms: is a outer mitochondrial membrane organization; is a protein insertion into mitochondrial membrane
Aspect: biological process
Evidence codes: IEA electronic annotation

Genes annotated directly (1):
- CPAR2_800920 (uncharacterized protein): acts upstream of or within, IEA
